Organism: Homo sapiens
Source: DGIdb

Targets (14):
- CHRM3 (cholinergic receptor muscarinic 3): TEND, TdgClinicalTrial
- CHRM2 (cholinergic receptor muscarinic 2): TEND, TdgClinicalTrial
- ADRA1B (adrenoceptor alpha 1B): TEND, TdgClinicalTrial
- CHRM5 (cholinergic receptor muscarinic 5): TEND, TdgClinicalTrial
- CHRM4 (cholinergic receptor muscarinic 4): TEND, TdgClinicalTrial
- HTR2C (5-hydroxytryptamine receptor 2C): TEND, TdgClinicalTrial
- DRD2 (dopamine receptor D2): TEND, TdgClinicalTrial
- HRH1 (histamine receptor H1): TEND, TTD, TdgClinicalTrial
- ADRA1A (adrenoceptor alpha 1A): TEND, TdgClinicalTrial
- CHRM1 (cholinergic receptor muscarinic 1): TEND, TdgClinicalTrial
- HTR2A (5-hydroxytryptamine receptor 2A): TEND, TdgClinicalTrial
- DRD1 (dopamine receptor D1): TEND, TdgClinicalTrial
- ADRA1D (adrenoceptor alpha 1D): TEND, TdgClinicalTrial
- DRD4 (dopamine receptor D4): TEND, TdgClinicalTrial

Compound: PROPIOMAZINE
